# UDP-N-acetylgalactosamine metabolic process (GO:0019276)

Organism: Homo sapiens
Source: miEAA, GO Annotations indirect mature

microRNAs (29):
- hsa-miR-4255
- hsa-miR-3620-3p
- hsa-miR-10b-5p
- hsa-miR-124-5p
- hsa-miR-6749-3p
- hsa-miR-215-5p
- hsa-miR-1238-3p
- hsa-miR-126-5p
- hsa-miR-665
- hsa-miR-124-3p
- hsa-miR-6871-3p
- hsa-miR-616-3p
- hsa-miR-6792-3p
- hsa-miR-3663-3p
- hsa-miR-1825
- hsa-miR-10a-5p
- hsa-miR-4691-5p
- hsa-miR-335-5p
- hsa-miR-192-5p
- hsa-miR-199a-5p
- hsa-miR-765
- hsa-miR-670-3p
- hsa-miR-199b-5p
- hsa-miR-627-3p
- hsa-miR-4786-3p
- hsa-miR-1250-3p
- hsa-miR-16-5p
- hsa-miR-153-5p
- hsa-miR-3925-3p
